Organism: Homo sapiens
Source: miEAA, miRPathDB GO Biological process mature

microRNAs (2):
hsa-miR-296-5p, hsa-miR-296-3p

microRNA set: auditory receptor cell development
